Organism: Homo sapiens
Source: Probes & Drugs

Targets (5):
- MMP1 (matrix metallopeptidase 1): biochemical pActivity 5.52
- MMP14 (matrix metallopeptidase 14): biochemical pActivity 8.11
- MMP2 (matrix metallopeptidase 2): biochemical pActivity 9.39
- MMP3 (matrix metallopeptidase 3): biochemical pActivity 6.89
- MMP9 (matrix metallopeptidase 9): biochemical pActivity 7.8

Compound: PD086148
